# SUMO activating enzyme activity

Organism: Xenopus tropicalis
Source: Gene Ontology annotations
Aspect: molecular function
Evidence codes: IBA biological aspect of ancestor; IEA electronic annotation; ISS sequence or structural similarity

Catalysis of the activation of the proteolytically processed small ubiquitin-related modifier SUMO, through the formation of an ATP-dependent high-energy thiolester bond.

Genes annotated directly (2):
- sae1 (SUMO1 activating enzyme subunit 1): contributes to, ISS
- uba2 (ubiquitin like modifier activating enzyme 2): enables, IEA; ISS; IBA

Identifier: GO:0019948
Synonyms: SMT3 activating enzyme; SUMO E1 activator enzyme
Parent terms: is a ubiquitin-like modifier activating enzyme activity
